Cell type: Flk1+ mesodermal cell, Embryo
Species: Mus musculus
Database: CellMarker 2.0
Cell Ontology: CL:0000222
Papers: Expression of coxsackievirus and adenovirus receptor separates hematopoietic and cardiac progenitor cells in fetal liver kinase 1-expressing mesoderm. Stem cells translational medicine 2015 (PMID 25762001)
Tissue: Embryo
Condition: normal

Marker genes (1):
- Coxsackievirus and adenovirus receptor: experiment (PMID 25762001)
